Organism: Homo sapiens
Source: Enrichr library OMIM Expanded
Set type: genes associated with a disease
Resource: http://www.omim.org/downloads

Genes (83):
APC KPNA2 HSP90AA1 ADCY5 HDAC2 FOS NLGN3 PPARA EP300 CDX2 HNF1B ADRB2 ASPG3 GNAQ CTBP1 DRD2 GTF2B CDK1 ADCY1 ADCY2 EGFR NR2F1 CRHR1 HMGA2 PTPN13
NFKB1 CXCR2 TFAP2A AIP RGS18 CREB1 GNAI2 GIPC1 AKAP13 JAK2 PTK2 NHERF1 TSHR CSNK2A2 HNF4A JAK1 THRA ARHGEF4 CEBPA ASPG4 PLAG1 IGF1R AHR AXIN2 DRD1
HNF1A TSHB NCOR2 PTGIR LHB BUB1 FUS NLGN4X ADORA2A VIPR1 PPP2CA PRKACA STAT3 POU2F1 IQGAP1 MEN1 ARNT CCND1 CAV3 CAV1 CGA PIK3R1 GNAS PTPRK CREBBP
SMAD1 RELA CTNNB1 CSNK2A1 ASPG2 PTPRU OPRD1 LHCGR

Gene list: asperger syndrome
